Transcription factor: ZIK1 (zinc finger protein interacting with K protein 1)
Species: Homo sapiens
Database: ChEA3, GTEx co-expression library
Content: the 300 genes whose expression follows the factor's most closely across GTEx samples

Co-expressed genes (300):
ZNF549, ZNF551, ZNF461, ZNF614, ZNF671, ZNF530, OBI1, ZNF132, ZFP30, ZNF547, ZNF221, ZFP82, ZNF382, ZNF772, ZNF134, ZNF175, POLR3F, PAXIP1, ZNF286B, ZNF304, ZSCAN12, ZNF518B, MTBP, ZKSCAN5, GLMN,
ZNF420, ZNF45, RPAP2, VN1R1, ZNF225, KIAA1586, FAM218A, ZNF582, CEP295, ICE1, ZNF585A, ZNF773, ZNF112, ZNF542P, ZNF776, ZNF337, ZNF418, SART3, GNPDA2, ZNF222, ZNF235, GSPT2, ZNF585B, ZNF625, INTS2,
ZNF569, MCM3AP-AS1, ZNF583, TUBGCP4, ZKSCAN8P1, ZFP37, USP45, ZNF702P, GPATCH8, ZNF14, ALS2, GTF3C4, ZNF419, ARL14EP, ZNF75A, C20orf204, ZNF285, ZNF197, CHAMP1, ZNF155, ZNF283, MTCL1, ZBED8L, ZNF596, ZNF879,
ZNF567, ZNF253, MBD5, TAS2R4, MTCL2, PCDHGC4, TBC1D31, ZNF790, CCDC175, MPHOSPH9, NKAPD1, TRMT9B, SLF1, ZNF566, MED1, ZIC4, CRTAM, GABRA6, CLASP1, CFL1P1, EN2, NCR3LG1, PIK3C3, KLHL3, SLC35F4,
RFXAP, SHISA8, GACAT2, ETV1, PPFIA4, ZNF441, ZNF286A, ZNF484, FERRY3, ZNF709, CNPY1, C10orf88, BARHL2, ZIC2, DNAJC9, LINC00562, CAMK4, ZNF154, SP4, ZIC3, ZNF501, ZIC5, ZKSCAN2, PURB, NREP,
LINC00304, ZNF329, ZNF30, ZNF521, DROSHA, STRC, ZNF510, KCND2, NEUROD1, VSX1, PGBD1, KCTD2, STARD4-AS1, CACNA1A, STXBP5L, ZNF287, VWC2, SUPT16H, ZNF568, RUNX1T1, HNRNPA1L2, ZBTB18, ARMC8, WSCD2, CBLN1,
KCNK9, ZNF790-AS1, MORN1, POMK, EXOSC9, XKR7, SMG8, PPHLN1, POP1, LINC02693, FBXO11, AKAIN1, ZNF606, C17orf75, ZIC1, TMEM266, SLX4, ZNF528, MGA, ZBTB6, ADAM22, TMC2, UNCX, NPTX1, CEP170,
ZNF527, TMBIM1, LRRC74BNL, PKD1, MYT1, SYT2, PAX6, UBASH3B, ZNF354C, BOD1L1, CCDC183-AS1, MIR124-1HG, CHN2, RAPGEF6, CBLN3, FSTL5, GRM1, STAM-DT, BRICD5, RGS17, PSIP1, KCNC1, ZNF594, POLB, PRR35,
NUDT17, TMEM145, TIAM1, USP22, BARHL1, CHD7, MICAL2, BAZ1B, B4GALT6, SPOCK1, NAE1, SRRM4, SPIN3, PAXIP1-AS2, SCN2A, MSANTD4, PCBP3, GRM4, C2CD5, SRRM3, MSH2, SASS6, MMP24, IPO9, TRIM67,
CAMKK2, LETM2, PTPN4, GRIN2C, GRIK2, TOP2B, RBFOX3, ZNF607, CDC7, RTTN, USP34, LINC02054, MAB21L1, DYNC1H1, USP48, SLC35B4, SKOR1, MDGA1, TLX3, SPHKAP, POLR2B, ENO2, NRXN3, ANKRD28, GABRD,
PHTF1, GPR137C, MAP10, EXO5, USP49, WDR82, ZNF669, EDRF1, ABLIM1, TMEM178A, SMYD3, OSGEPL1, JRK, PHEX-AS1, USP51, PMS2, LINC02010, SYNE1, ZNF223, ZSCAN20, CLVS2, ZNF416, ZNF544, DIRAS2, OR1F1,
CNOT7, ZNF519, OIP5-AS1, CNTN6, METTL6, EML5, RELN, CDC42EP1, TFAP2E, ADAM20P1, SHF, DDX39B-AS1, KIAA1614, PCDHA8, NSMCE3, ZP2, ZNF738, ZNF233, IQCC, ZBTB41, SYT4, ZNF77, RBFOX2, SLC8A2, ZKSCAN7
